Gene list: BMP1
Species: Homo sapiens
Database: Enrichr library BioPlex 2017
Set type: proteins that physically interact with the named protein or belong to its complex
Resource: http://bioplex.hms.harvard.edu/

Genes (35):
RAD21, MRE11, MKLN1, KIF5A, POGLUT2, INA, DEFA1, KIF2C, WDR26, GID4, EEA1, RANBP9, MAEA, RANBP10, CSTF3, RMND5B, TLL2, HSPA5, NBN, NCAPD2, SMC2, SDF2L1, GOLGA4, RAD50, GID8,
PRKACB, NCAPG, RMND5A, POGLUT3, ARMC8, CLIP1, ZMYND19, CSTF1, MAD1L1, TLL1
